Organism: Homo sapiens
Source: DisGeNET, curated associations
Class: Disease or Syndrome

Associated genes (13):
- TSPO (translocator protein): score 0.30; CTD; 2 papers
- GABRA1 (gamma-aminobutyric acid type A receptor subunit alpha1): score 0.30; CTD; 1 papers
- GABRB1 (gamma-aminobutyric acid type A receptor subunit beta1): score 0.30; CTD; 1 papers
- GABRG2 (gamma-aminobutyric acid type A receptor subunit gamma2): score 0.30; CTD; 1 papers
- GC (GC vitamin D binding protein): score 0.30; CTD; 1 papers
- GLUL (glutamate-ammonia ligase): score 0.30; CTD; 1 papers
- LTA (lymphotoxin alpha): score 0.30; CTD; 1 papers
- MAOA (monoamine oxidase A): score 0.30; CTD; 3 papers
- MAOB (monoamine oxidase B): score 0.30; CTD; 1 papers
- NOS1 (nitric oxide synthase 1): score 0.30; CTD; 2 papers
- OPRM1 (opioid receptor mu 1): score 0.30; CTD; 1 papers
- PRKDC (protein kinase, DNA-activated, catalytic subunit): score 0.30; CTD; 1 papers
- TNF (tumor necrosis factor): score 0.30; CTD; 2 papers

Disease: Hepatic Coma
UMLS: C0019147
